# limb reperfusion injury

Organism: Rattus norvegicus
Source: Rat Genome Database disease ontology annotations
Evidence codes: IEP expression pattern

This is adverse functional, metabolic, or structural changes in ischemic tissues resulting from the restoration of blood flow to one or more limbs, including swelling; hemorrhage; necrosis; and damage from free radicals. A limb is a paired appendage that is evolved from a paired fin.

Genes annotated directly (1):
- Gpt (glutamic--pyruvic transaminase): treatment, IEP PMID:36495512

Identifier: DOID:9001659
Parent terms: is a Reperfusion Injury
